# LRP5-related primary osteoporosis

Organism: Homo sapiens
Source: Orphanet rare diseases and associated genes

A rare primary bone dysplasia characterized by reduced bone mineral density (defined as a Z score below -2.0), vertebral compression fractures, and recurrent peripheral fractures caused by low-impact trauma, leading to bone pain and impaired mobility. Patients typically become symptomatic in childhood or adolescence.

Associated genes (1):
- LRP5 (LDL receptor related protein 5): disease-causing germline mutation(s), PMID:15824851 | major susceptibility factor, PMID:15824851 PMID:22487062

Identifier: ORPHA:498481
Parent terms: is a Primary bone dysplasia with decreased bone density
